microRNA set: C-C chemokine binding
Species: Homo sapiens
Database: miEAA, miRPathDB GO Molecular function mature

microRNAs (1):
hsa-miR-4539
